Organism: Xenopus laevis
Source: Gene Ontology annotations
Aspect: molecular function
Evidence codes: IEA electronic annotation

Genes annotated directly (1):
- sugct.L (succinyl-CoA:glutarate-CoA transferase L homeolog): enables, IEA

GO term: succinate-hydroxymethylglutarate CoA-transferase activity
Catalysis of the reaction: 3-hydroxy-3-methylglutarate + succinyl-CoA = (3S)-3-hydroxy-3-methylglutaryl-CoA + succinate.
Identifier: GO:0047369
Parent terms: is a CoA-transferase activity
